Organism: Homo sapiens
Source: Rat Genome Database disease ontology annotations
Evidence codes: EXP inferred from experiment; IAGP association of genotype and phenotype

Genes annotated directly (34):
- ACTL6A (actin like 6A): IAGP from ClinVar PMID:25741868
- CC2D1A (coiled-coil and C2 domain containing 1A): IAGP from ClinVar PMID:25741868
- COL6A3 (collagen type VI alpha 3 chain): IAGP from ClinVar PMID:15689448
- DES (desmin): IAGP from ClinVar PMID:17325244
- DOK7 (docking protein 7): IAGP from ClinVar; IAGP from ClinVar PMID:25741868
- DRD5 (dopamine receptor D5): EXP from CTD PMID:11459908
- EFEMP1 (EGF-like fibulin extracellular matrix protein 1): IAGP from ClinVar PMID:25741868
- EPG5 (ectopic P-granules 5 autophagy tethering factor): IAGP from ClinVar PMID:25741868
- GABRG2 (gamma-aminobutyric acid type A receptor subunit gamma2): IAGP from ClinVar PMID:11326275
- GLI3 (GLI family zinc finger 3): IAGP from ClinVar PMID:25741868
- HIVEP2 (HIVEP zinc finger 2): IAGP from ClinVar PMID:28492532
- HLA-DQB1 (major histocompatibility complex, class II, DQ beta 1): IAGP PMID:20843162
- KMT2A (lysine methyltransferase 2A): IAGP from ClinVar PMID:25741868
- KMT2C (lysine methyltransferase 2C): IAGP from ClinVar PMID:25741868
- KMT2D (lysine methyltransferase 2D): IAGP from ClinVar PMID:28492532
- MAP2K1 (mitogen-activated protein kinase kinase 1): IAGP from ClinVar PMID:25741868
- MECP2 (methyl-CpG binding protein 2): IAGP from ClinVar PMID:10508514
- NAA15 (N-alpha-acetyltransferase 15, NatA auxiliary subunit): IAGP from ClinVar PMID:25741868
- NEXMIF (neurite extension and migration factor): IAGP from ClinVar PMID:28492532
- NPC1 (NPC intracellular cholesterol transporter 1): IAGP from ClinVar PMID:10521290
- OTOGL (otogelin like): IAGP from ClinVar PMID:25741868
- PIEZO2 (piezo type mechanosensitive ion channel component 2): IAGP from ClinVar PMID:24726473
- PTCH1 (patched 1): IAGP from ClinVar PMID:8840969
- RYR1 (ryanodine receptor 1): IAGP from ClinVar PMID:23919265
- SLC25A4 (solute carrier family 25 member 4): IAGP from ClinVar PMID:25741868
- SLC25A46 (solute carrier family 25 member 46): IAGP from ClinVar PMID:25741868
- SLC2A10 (solute carrier family 2 member 10): IAGP from ClinVar PMID:17935213; IAGP from ClinVar PMID:18774132
- TBCK (TBC1 domain containing kinase): IAGP from ClinVar PMID:25741868
- THAP1 (THAP domain containing 1): IAGP from ClinVar PMID:25741868
- TRPV4 (transient receptor potential cation channel subfamily V member 4): IAGP from ClinVar; IAGP from ClinVar PMID:15152081
- UBE2I (ubiquitin conjugating enzyme E2 I): IAGP from ClinVar PMID:25741868
- UGP2 (UDP-glucose pyrophosphorylase 2): IAGP from ClinVar PMID:25741868
- ZBTB10 (zinc finger and BTB domain containing 10): IAGP from ClinVar PMID:25741868
- ZNF532 (zinc finger protein 532): IAGP from ClinVar PMID:25741868

Genes annotated directly: IAGP from ClinVar (12):
EBF3 SETD5 GABRA3 ZBTB20 STAG1 CACNA1G MBD5 PQBP1 SMARCE1 PAPSS1 PIBF1 KMT5B

Further genes annotated to more specific terms (1):
TRPM3

Disease: cervical dystonia
A focal dystonia that is characterized by simultaneous contraction of the agonist and antagonist muscles that control the position of the head contracting during dystonic movement which causes the neck to involuntarily turn to the left, right, upwards, and/or downwards.
Identifier: DOID:0050840
Synonyms: intermittent torticollis; Psychogenic Torticollis; Spasmodic Torticollis; Torticollis; wryneck
Parent terms: is a focal dystonia
Child terms with annotated genes: Congenital Torticollis (1)
